microRNA set: UGGUUUC
Species: Rattus norvegicus
Database: miEAA, miRBase Seed family mature

microRNAs (1):
- rno-miR-29b-5p
